Organism: Homo sapiens
Source: miEAA, NPInter mature

microRNAs (12):
hsa-miR-616-3p hsa-miR-548q hsa-miR-505-3p hsa-miR-4274 hsa-miR-766-3p hsa-miR-1207-3p hsa-miR-675-3p hsa-miR-138-2-3p hsa-miR-455-3p hsa-miR-1266-5p hsa-miR-637 hsa-miR-892a

microRNA set: NCAPH2
